GO term: histone H4R3 methyltransferase activity
Species: Dictyostelium discoideum
Database: Gene Ontology annotations
Description: Catalysis of the reaction: S-adenosyl-L-methionine + (histone H4)-arginine (position 3) = S-adenosyl-L-homocysteine + (histone H4)-N-methyl-arginine (position 3). This reaction is the addition of a methyl group to the arginine residue at position 3 of histone H4, producing histone H4R3me.
Identifier: GO:0044020
Synonyms: histone H4KR3 methylation; histone H4R3 arginine methylase activity; histone methylase activity (H4-R3 specific); histone methyltransferase activity (H4-R3 specific); histone-arginine N-methyltransferase activity (H4-R3 specific)
Parent terms: is a protein-arginine N-methyltransferase activity; is a histone H4 methyltransferase activity
Aspect: molecular function
Evidence codes: IEA electronic annotation

Genes annotated directly (1):
- prmt5 (Skb1 family protein): enables, IEA
